Disease: neuronal ceroid lipofuscinosis 11
Species: Rattus norvegicus
Database: Rat Genome Database disease ontology annotations
Description: A neuronal ceroid lipofuscinosis that is characterized by autosomal recessive inheritance with rapidly progressive visual loss due to retinal dystrophy, seizures, cerebellar ataxia, and cerebellar atrophy and has material basis in homozygous mutation in the GRN gene on chromosome 17q.
Identifier: DOID:0110732
Synonyms: CLN11
Parent terms: is a autosomal recessive disease; is a neuronal ceroid lipofuscinosis
Evidence codes: ISO sequence orthology

Genes annotated directly (1):
- Grn (granulin precursor): ISO from OMIM; ISO from ClinVar PMID:12459547
